# spinocerebellar ataxia 49

Organism: Homo sapiens
Source: GenCC gene-disease validity submissions

Genes (1):
- SAMD9L (sterile alpha motif domain containing 9 like): limited (autosomal dominant, Ambry Genetics); supportive (autosomal dominant, Orphanet) PMID:35310830

Identifier: MONDO:0030805
